Gene list: MP_INCREASED_CIRCULATING_CREATININE_LEVEL
Species: Mus musculus
Database: MSigDB 2026.2.Mm, Mammalian Phenotype Ontology
Description: greater than the normal blood concentration of this product of creatine catabolism; abnormal levels indicative of renal dysfunction
Exact source: MP:0005553

Members (230):
1500009L16Rik, Abcb4, Abcc6, Abcg5, Abcg8, Acbd5, Ace, Actg2, Acy3, Adam33, Adamts2, Adcy3, Adora1, Agt, AI467606, Alkbh6, Aqp1, Aqp11, Aqp3, Ar, Arhgdia, Arid1b, Arl15, Atp5f1b, Atp8b1,
Bcl2, Bdkrb2, Blvrb, Bpgm, C1galt1, Cacna1f, Camkmt, Capza2, Cbx1, Cbx6, Ccni, Cd2ap, Cd55b, Cdk18, Chchd10, Clcnkb, Cldn12, Cldn2, Clec2h, Col18a1, Col4a3, Col4a4, Col4a5, Cox14, Cpd,
Csmd1, Cxcr2, Cyp17a1, Cys1, D7Ertd443e, Dbn1, Dctn1, Decr2, Dlgap4, Dnai3, Dnase1, Dnpep, Dph6, Dsg1c, Duox2, Duoxa2, Egfr, Eif2ak2, Eppin, Fads6, Fah, Fbxw8, Fgl2, Fsbp, Fyttd1,
Gckr, Gcnt2, Gfus, Glis2, Gm5127, Gnao1, Gpd1, Gpr176, Gpr22, Gtf2e2, Gtpbp10, Hddc2, Hpse, Id2, Ift43, Igsf9, Ikzf3, Il6ra, Inhbb, Irf6, Ism1, Itga1, Jarid2, Kctd1, Kctd15,
Kdm4b, Kiss1r, Klhdc2, Klrc3, Kng2, Lama5, Large1, Lce1m, Lepr, Lgmn, Lgr4, Lmnb2, Lonrf2, Lrba, Lrmda, Lrrc23, Lsm8, Mafb, Magi2, Magix, Map3k12, Mapk13, Mitf, Mocos, Mocs2,
Morc4, Mpv17, Mras, Mrps35, Mstn, Mtarc1, Mybpc3, Myof, Ndrg4, Ndufs1, Nek8, Nfe2l2, Nol9, Nos2, Nox4, Nphp1, Nphs2, Nt5dc2, Nucks1, Nudcd3, Pdgfc, Pgam5, Pias1, Pik3c2a, Pkd1,
Pkd2l2, Plpp3, Pou3f3, Ppil1, Ppp3ca, Prmt1, Prss53, Psg25, Ptchd1, Ptgis, Ptgs2, Pttg1, Rab4b, Ren1, Rgs2, Rnf10, Rragc, Rrm2b, Rsad2, Rspo1, Rtn3, Scand1, Scube3, Sdc1, Serpinb2,
Sgms1, Slc12a1, Slc13a3, Slc22a8, Slc28a1, Slc2a9, Slc38a10, Slc3a1, Slc47a1, Smad3, Smagp, Snca, Socs2, Spata3, Spp1, Spred3, Spryd3, Sqstm1, Srsf4, Stard9, Stk24, Stk3, Tbc1d22a, Tbc1d31, Tead3,
Tfap2b, Tgfb1, Thra, Tmem127, Tmem218, Tox4, Trh, Trp53i11, Try10, Tulp3, Ubp1, Ucn3, Ulk3, Umod, Unc13c, Unc93b1, Uox, Upk3a, Usp1, Vegfa, Vim, Wdr89, Wdsub1, Wnt1, Xdh,
Zfand3, Zfp354a, Zfp367, Zfp61, Zscan10
